TMEM14A
Homo sapiens, miEAA, NPInter mature

microRNAs (4):
hsa-miR-1179, hsa-miR-508-3p, hsa-miR-4326, hsa-miR-26b-3p
